GO term: cellular response to stress
Species: Macaca mulatta
Database: Gene Ontology annotations
Description: Any process that results in a change in state or activity of a cell (in terms of movement, secretion, enzyme production, gene expression, etc.) as a result of a stimulus indicating the organism is under stress. The stress is usually, but not necessarily, exogenous (e.g. temperature, humidity, ionizing radiation).
Identifier: GO:0033554
Parent terms: is a response to stress; is a cellular response to stimulus
Child terms with annotated genes: DNA damage response (607); cellular response to starvation (131); regulation of mRNA stability involved in response to stress (1); stress-activated protein kinase signaling cascade (17); neuron projection regeneration (5); cellular response to heat (29); response to endoplasmic reticulum stress (190); cellular response to topologically incorrect protein (70); DNA protection (3); regulation of translation in response to stress (11); cellular response to caloric restriction (1); cellular response to chemical stress (168); cellular response to cold (7); cellular detoxification of nitrogen compound (4); cellular response to hypoxia (58); cellular response to fluid shear stress (19); cellular response to sterol depletion (9); cellular senescence (33); cellular stress response to acid chemical (2); response to mitochondrial depolarisation (6); integrated stress response signaling (16); GDF15-GFRAL signaling pathway (3); stress-induced mitochondrial fusion (2)
Aspect: biological process
Further genes annotated only to more specific terms: 1147
Evidence codes: IEA electronic annotation

Genes annotated directly: involved in, IEA (29):
MAP2K4 ATM TRPA1 DELE1 CHEK2 BAX PDK3 MAPK12 OMA1 MAPK7 NLK BID PDK4 XIAP ATG7 KAT5 TRIM32 PDK2 ATP7A PDK1 MAPK9 ULK1 MAPK13 METTL1 PRKAA1
PARK7 MAPK15 STUB1 SQSTM1
